# chloroacetaldehyde

Organism: Homo sapiens
Source: Harmonizome dataset CTD Gene-Chemical Interactions
Set type: chemical
Association: gene-chemical associations by manual literature curation
Measurement: association by literature curation

Acetaldehyde substituted at C-2 by chlorine. (Chemical Entities of Biological Interest Ontology, CHEBI_27871)

Genes (7):
- ALDH2 (aldehyde dehydrogenase 2 family member)
- CASP3 (caspase 3)
- CASP8 (caspase 8)
- CTSB (cathepsin B)
- GAPDH (glyceraldehyde-3-phosphate dehydrogenase)
- MGMT (O-6-methylguanine-DNA methyltransferase)
- TOP2A (DNA topoisomerase II alpha)

Link: http://ctdbase.org/detail.go?type=chem&acc=C004656
